Organism: Mus musculus
Source: miEAA, miRTarBase mature

microRNAs (3):
- mmu-miR-1894-5p
- mmu-miR-455-3p
- mmu-miR-671-5p

microRNA set: St6galnac6
